# Ischemic stroke

Organism: Homo sapiens
Source: Human Phenotype Ontology gene annotations

Acute ischemic stroke (AIS) is defined by the sudden loss of blood flow to an area of the brain with the resulting loss of neurologic function. It is caused by thrombosis or embolism that occludes a cerebral vessel supplying a specific area of the brain. During a vessel occlusion, there is a core area where damage to the brain is irreversible and an area of penumbra where the brain has lost function owing to decreased blood flow but is not irreversibly injured.

Genes with this phenotype in their diseases (37):
- HBB (hemoglobin subunit beta): Sickle cell anemia (ORPHA:232, occasional)
- NIT1 (nitrilase 1): brain small vessel disease 4 (OMIM:621313, 1/2)
- SCN5A (sodium voltage-gated channel alpha subunit 5): Isolated atrial standstill (ORPHA:1344, occasional)
- SMAD3 (SMAD family member 3): Familial thoracic aortic aneurysm and aortic dissection (ORPHA:91387, occasional)
- TGFB2 (transforming growth factor beta 2): Familial thoracic aortic aneurysm and aortic dissection (ORPHA:91387, occasional)
- FBN1 (fibrillin 1): Familial thoracic aortic aneurysm and aortic dissection (ORPHA:91387, occasional)
- TGFBR2 (transforming growth factor beta receptor 2): Familial thoracic aortic aneurysm and aortic dissection (ORPHA:91387, occasional)
- NOS3 (nitric oxide synthase 3): Moyamoya Disease 8 (OMIM:621469, 2/2)
- SLC2A10 (solute carrier family 2 member 10): arterial tortuosity syndrome (OMIM:208050)
- TGFB3 (transforming growth factor beta 3): Familial thoracic aortic aneurysm and aortic dissection (ORPHA:91387, occasional)
- GUCY1A1 (guanylate cyclase 1 soluble subunit alpha 1): Moyamoya disease with early-onset achalasia (OMIM:615750, 4/9)
- MFAP5 (microfibril associated protein 5): Familial thoracic aortic aneurysm and aortic dissection (ORPHA:91387, occasional)
- TGFBR1 (transforming growth factor beta receptor 1): Familial thoracic aortic aneurysm and aortic dissection (ORPHA:91387, occasional)
- ADA2 (adenosine deaminase 2): Sneddon syndrome (OMIM:182410, 2/4)
- THSD4 (thrombospondin type 1 domain containing 4): Familial thoracic aortic aneurysm and aortic dissection (ORPHA:91387, occasional)
- MAT2A (methionine adenosyltransferase 2A): Familial thoracic aortic aneurysm and aortic dissection (ORPHA:91387, occasional)
- SMAD4 (SMAD family member 4): Familial thoracic aortic aneurysm and aortic dissection (ORPHA:91387, occasional)
- SMARCAL1 (SNF2 related chromatin remodeling annealing helicase 1): Schimke immuno-osseous dysplasia (ORPHA:1830, occasional)
- MYH11 (myosin heavy chain 11): Familial thoracic aortic aneurysm and aortic dissection (ORPHA:91387, occasional)
- LOX (lysyl oxidase): Familial thoracic aortic aneurysm and aortic dissection (ORPHA:91387, occasional)
- ACTA2 (actin alpha 2, smooth muscle): Familial thoracic aortic aneurysm and aortic dissection (ORPHA:91387, occasional)
- ACVRL1 (activin A receptor like type 1): telangiectasia, hereditary hemorrhagic, type 2 (OMIM:600376)
- JAK2 (Janus kinase 2): thrombocythemia 3 (OMIM:614521, 2/6)
- SMAD2 (SMAD family member 2): Familial thoracic aortic aneurysm and aortic dissection (ORPHA:91387, occasional)
- ELN (elastin): Familial thoracic aortic aneurysm and aortic dissection (ORPHA:91387, occasional)
- BRCC3 (BRCA1/BRCA2-containing complex subunit 3): Moyamoya angiopathy-short stature-facial dysmorphism-hypergonadotropic hypogonadism syndrome (ORPHA:280679, frequent)
- MYLK (myosin light chain kinase): Familial thoracic aortic aneurysm and aortic dissection (ORPHA:91387, occasional)
- GNB2 (G protein subunit beta 2): neurodevelopmental disorder with hypotonia and dysmorphic facies (OMIM:619503, 1/12)
- PRKG1 (protein kinase cGMP-dependent 1): Familial thoracic aortic aneurysm and aortic dissection (ORPHA:91387, occasional)
- SON (SON DNA and RNA binding protein): ZTTK syndrome (ORPHA:500150, occasional)
- FOXE3 (forkhead box E3): Familial thoracic aortic aneurysm and aortic dissection (ORPHA:91387, occasional)
- HEY2 (hes related family bHLH transcription factor with YRPW motif 2): Familial thoracic aortic aneurysm and aortic dissection (ORPHA:91387, occasional)
- ENG (endoglin): telangiectasia, hereditary hemorrhagic, type 1 (OMIM:187300)
- NOTCH3 (notch receptor 3): CADASIL (ORPHA:136, occasional)
- NPPA (natriuretic peptide A): Isolated atrial standstill (ORPHA:1344, occasional)
- COL4A1 (collagen type IV alpha 1 chain): brain small vessel disease 1 with or without ocular anomalies (OMIM:175780)
- EFEMP2 (EGF-like fibulin extracellular matrix protein 2): Familial thoracic aortic aneurysm and aortic dissection (ORPHA:91387, occasional)

Further genes annotated to more specific terms (5):
ARHGEF15 COLGALT1 HTRA1 NAGA PIK3C2A

Identifier: HP:0002140
Synonyms: Ischaemic stroke
Parent terms: is a Stroke; is a Cerebral ischemia; is a Cerebral infarct
Child terms with annotated genes: Lacunar stroke (8)
